Organism: Rattus norvegicus
Source: Gene Ontology annotations
Aspect: biological process
Evidence codes: IEA electronic annotation; ISO sequence orthology; ISS sequence or structural similarity

Genes annotated directly (2):
- Ackr5 (atypical chemokine receptor 5): involved in, ISS; ISO
- Ccl5 (C-C motif chemokine ligand 5): involved in, IEA

Genes annotated directly: involved in, ISO (9):
- Mir101-2 (microRNA 101-2)
- Mir101a (microRNA 101a)
- Mir20a (microRNA 20a)
- Padi2 (peptidyl arginine deiminase 2)
- Rnf113a1 (ring finger protein 113A1)
- Robo1 (roundabout guidance receptor 1)
- Sh2b3 (SH2B adaptor protein 3)
- Slit2 (slit guidance ligand 2)
- Slit3 (slit guidance ligand 3)

GO term: negative regulation of chemokine-mediated signaling pathway
Any process that decreases the rate, frequency or extent of a chemokine-mediated signaling pathway.
Identifier: GO:0070100
Synonyms: negative regulation of chemokine-mediated signalling pathway
Parent terms: is a negative regulation of cytokine-mediated signaling pathway; is a negative regulation of G protein-coupled receptor signaling pathway; is a regulation of chemokine-mediated signaling pathway
Regulates: negatively regulates chemokine-mediated signaling pathway
